# Diabetic Neuralgia

Organism: Homo sapiens
Source: Enrichr library GeDiPNet 2023
Set type: genes associated with a disease
Resource: http://gedipnet.bicnirrh.res.in/

Genes (14):
- CASP3 (caspase 3)
- CAT (catalase)
- CHRM2 (cholinergic receptor muscarinic 2)
- GRM5 (glutamate metabotropic receptor 5)
- HGF (hepatocyte growth factor)
- INSR (insulin receptor)
- LEPR (leptin receptor)
- MME (membrane metalloendopeptidase)
- MMP2 (matrix metallopeptidase 2)
- MMP9 (matrix metallopeptidase 9)
- NTF3 (neurotrophin 3)
- SGK1 (serum/glucocorticoid regulated kinase 1)
- TGFB1 (transforming growth factor beta 1)
- TLR4 (toll like receptor 4)
